Organism: Schizosaccharomyces pombe
Source: PomBase single-locus phenotype annotations

Genes whose perturbation gives this phenotype (1):
- bgs4 (cell wall and secondary septum 1,6 branched 1,3-beta-glucan synthase catalytic subunit Bgs4): pbr1-6 (amino_acid_mutation, Not assayed or wild type, cell growth assay) PMID:21115488; pbr1-6 (amino_acid_mutation, Not assayed or wild type, cell growth assay) PMID:7592316; pbr1-8 (amino_acid_mutation, Not assayed or wild type, cell growth assay) PMID:21115488; 3 more

Phenotype: resistance to papulacandin B
An increased chemical resistance phenotype observed in the vegetative growth phase of the life cycle in which cells grow in the presence of a higher concentration of papulacandin B than normal.
Identifier: FYPO:0001963
Synonyms: resistance to papulacandin B during vegetative growth; resistant to papulacandin B
Parent terms: is a increased resistance to chemical during vegetative growth
